# mixed glioma

Organism: Caenorhabditis elegans
Source: Alliance of Genome Resources disease annotations
Evidence codes: IEA electronic annotation

Associated genes (1):
- rtel-1 (Regulator of telomere elongation helicase 1 homolog): implicated via orthology, IEA based on RTEL1 (Hsa)

Identifier: DOID:5076
Synonyms: mixed gliomas; mixed neuroglial tumor
Parent terms: is a high grade glioma
